Disease: Persistent Polyclonal B-Cell Lymphocytosis
Species: Homo sapiens
Database: DisGeNET, all sources
UMLS: C1847973
Class: Disease or Syndrome

Score 0.3 or more (1):
CARD11

Score below 0.1, mostly text-mined (7):
- BCL2 (BCL2 apoptosis regulator)
- CD27 (CD27 molecule)
- CD40 (CD40 molecule)
- FCER2 (Fc epsilon receptor II)
- SDHA (succinate dehydrogenase complex flavoprotein subunit A)
- PDLIM7 (PDZ and LIM domain 7)
- KEAP1 (kelch like ECH associated protein 1)
